Organism: Homo sapiens
Source: miEAA, miRTarBase mature

microRNAs (30):
hsa-miR-362-3p, hsa-miR-5011-5p, hsa-miR-577, hsa-miR-483-3p, hsa-miR-145-5p, hsa-miR-124-3p, hsa-miR-190a-3p, hsa-miR-4699-3p, hsa-miR-5580-3p, hsa-miR-3941, hsa-miR-18a-5p, hsa-miR-26a-5p, hsa-miR-195-3p, hsa-miR-603, hsa-miR-375-3p, hsa-miR-16-2-3p, hsa-miR-143-3p, hsa-miR-26b-5p, hsa-miR-18b-5p, hsa-miR-4789-5p, hsa-miR-329-3p, hsa-miR-205-5p, hsa-miR-338-5p, hsa-miR-493-5p, hsa-miR-199a-5p,
hsa-miR-133a-3p, hsa-miR-133b, hsa-miR-8485, hsa-miR-1277-5p, hsa-miR-30c-5p

microRNA set: CTGF
